Organism: Mus musculus
Source: Alliance of Genome Resources disease annotations
Evidence codes: IEA electronic annotation

Associated genes (1):
- F9 (coagulation factor IX): implicated via orthology, IEA based on F9 (Hsa)

Disease: X-linked thrombophilia due to factor IX defect
A thrombophilia characterized by normal levels of F9 antigen, but very high levels of F9 activity that has material basis in hemizygous gain of function mutation in F9 on chromosome Xq27.1.
Identifier: DOID:0111899
Synonyms: THPH8; THROMBOPHILIA, X-LINKED, DUE TO FACTOR 9 DEFECT
Parent terms: is a X-linked monogenic disease; is a thrombophilia
